# PMC5651844-41467 2017 1173 MOESM5 ESM.xlsx-Down Genes shY2-1-Unnamed 22

Organism: Homo sapiens
Source: Enrichr library Rummagene signatures
Set type: gene sets mined from supplementary tables of open-access papers
Resource: https://rummagene.com/

Labelled down (488):
LDHA, RRM2, ZNF551, CHST14, CHML, TTF2, LBR, UGP2, PODXL, TMTC4, CEP152, TFDP1, PTPRF, SOCS5, PXN, HSPE1, TMEM97, MAGEA2, PLK1, TK1, CDCA5, EZH2, ACD, RUMY3, SYNCRIP,
NRGN, RAD51, KIF14, PTMA, CHAF1B, MCM8, SLBP, UBE2C, XTBD1, PKMYT1, MAGEA8, ZWINT, DDX12P, PFKP, DNMT1, UHRF1, KCNAB3, XRCC2, SPA17, SPOPL, FBXO17, LIG1, MAGEA3, TOP2A, PCLAF,
TMEM64, SETSIP, SLCO4A1, BOLA3, CKS1B, FABP5, PRSS53, NUDC, UVSSA, CDCA8, GINS4, ORC5, KCTD12, CDC20, EIF4A3, NOP56, TSHZ3, PGGHG, RNASEH2A, RUMY1, HMGA1, SNRPB, AKAP1, CIT, EMP1,
HAUS6, NASP, GTF2H2C, DOK3, MAGEA11, DTYMK, XRCC3, KAT2A, ERF, ANKH, KRT18, TUBB6, TTC7B, MMD, BANF1, MAT2A, TICRR, RPL24, DDIAS, SMC2, FANCE, LRRC58, RFC2, RPL10A, GPR180,
RBM38, TUBB, MRPL19, PNO1, CHTF18, CHAF1A, IMPA1, SLC25A25, SET, DARS2, BARD1, ZIK1, GINS1, RNF182, HMGB1, TOMM40, GTPBP3, RAN, PHF5A, CDCA4, CPAP, ENO1, TCOF1, PM20D2, DDN,
BEND3, NOLC1, FANCG, PAICS, YEATS2, AGO2, DMC1, DTL, AFAP1, PPP1R35, CEP57, TOMM22, GRPEL1, CRLF3, BOP1, TUBA1C, RIBC2, PIF1, STAG3, MMP14, RPS26P11, MAGEA6, FANCI, KIF5C, LRRFIP1,
NUDT1, CCDC150, ALDH1B1, URB2, CACYBP, MTFP1, DDX11L8, NIF3L1, SIVA1, NFIB, DNAAF5, MND1, FANCD2, RPL36A, CBX3, RAD18, MAGEA9B, RPL8, TRIM28, TEDC1, CCNA1, PAXX, EXOSC8, ASB1, UBE2S,
HNRNPDL, PTTG3P, PSME3IP1, POC1A, MNS1, MAGEA9, KPNA3, PPP1R14A, CCHCR1, ARID2, HMGB3, NDC1, NPM1, MAPK1, DPH2, GINS3, YBX2, HS6ST1, CNOT11, TMSB10, FIGNL1, CCDC86, TROAP, FUS, CDT1,
TRIP13, HNRNPA3, APEX2, SACK1D, PRR11, POLA1, FBL, TONSL, RRP1B, STIL, ACTL6A, MAGEA10, METTL17, SF3B5, SPC25, RAB8B, TNNT1, SFPQ, CDCA3, HSPB1, GTSE1, IRF2BP2, HAUS5, HJURP, FUBP1,
TIMM9, POMK, CDCA7, MYBL2, SHOC1, EXO1, RUMY4, ERCC6L, GNB1L, CENPW, MTERF3, SAMD15, CAPNS1, PMAIP1, RPL39L, HNRNPM, FOXD2, PPP1R26, WDR5, SERPINA1, ZYG11A, DNAJA1, NUP58, RBM15B, TAF9B,
RPS3, RRP7BP, PPP2R3B, RFWD3, BLM, WDR54, EME1, MCM7, RCC1, PRXL2B, SRSF1, AXL, DAZAP1, PRIM2, NOP58, CDC6, HSPD1, NT5M, HSPH1, RMI1, RPL7L1, WRAP53, SRSF7, SNRPA, MIS18BP1,
ARHGAP11A, RRP7A, RUVBL2, DERL3, EXOSC2, HOXB4, MERTK, RTCB, FH, RNF34, OMA1, EEF1E1, DRAP1, DHODH, ALYREF, HAUS4, MAGEA4, GPN3, PTTG2, HNRNPAB, FANCA, NRM, LRFN1, HNRNPA2B1, ZNF839,
CYTH1, GLDC, OTUD6B, TTLL12, NRARP, RPS26, KNTC1, TSKU, ZGRF1, ZNF484, POLQ, SKA3, H2AX, GNAZ, IFT22, CCNB1, POLR1G, DDX11, PABPC4, TFDP3, NOC2L, NOP2, TMPO, POLD1, BMP6,
GART, SLF1, EIF3E, SLC25A5, DDX21, WDR90, UTP14A, FAR1, MRTO4, RTKN2, MAGEA2B, NET1, TCF12, PRIM1, LYAR, ARHGAP22, TEDC2, H1-10, KIF22, PABIR2, SRSF2, TARBP1, KIF18B, AHSA1, FBXO43,
LRP8, MCM10, USP12, ATP5MC3, EPM2AIP1, VAMP7, TCTN2, RASSF3, CREB3L4, PRDM8, RRP15, VANGL1, PSRC1, PFN1, RAB23, TYMS, PTTG1, E2F8, CLMN, APLN, TCF19, AP1M1, CYB5B, MCM5, MAD2L1,
RAD21, PCNA, MTPN, RPUSD1, PIGM, TUBA1B, RFC4, IMPA2, RANBP1, NCAPD3, HNRNPD, CTU2, COL7A1, NUDT15, RUMY2, LSM11, PFDN6, GINS2, RECQL4, HOXB2, THADA, HELLS, MMS22L, MCM2, MCM3,
HNRNPH1, LRRC45, BIRC5, CFAP298, RFC5, PASK, FOXM1, FABP5P3, LAS1L, RBM14-RBM4, PTBP1, UTP14C, HDAC4, FDXACB1, ANP32E, ZBTB14, DBF4, MYO19, PRPS2, SRRT, TOPBP1, MOK, CISD3, ESPL1, NOTCH1,
EBNA1BP2, TUBG1, PTGES3, MAGEA12, MAGEA1, LUC7L3, MZT1, GTF2H2C_2, TCP1, ORC1, RNPEP, RPGRIP1L, DDX39A, RBMX, CA2, KIF23, MAPKAP1, ATAD5, POLD2, MKS1, RFC3, MRE11, ANXA2R, SMIM13, HPDL,
SSRP1, MARCKSL1, PITPNA, ZNF268, RAP2A, HMGA2, ODF2, MCM4, CPEB4, POP7, GMFB, FLII, RAD51C, CCT4, NDOR1, RPS8, SPIN4, RBM14, GRK3, GNB3, RRP9, TELO2, PHB2, SPATA33, IKBIP,
CDC45, GTF2H2, MCUB, PFAS, RPS2, ZBTB12, CAV1, RUVBL1, PYGL, TUBB4B, EHD4, RNPS1, TACC3

Study: PMC5651844
